Organism: Homo sapiens
Source: Human Phenotype Ontology gene annotations

Genes with this phenotype in their diseases (1):
- RMRP (RNA component of mitochondrial RNA processing endoribonuclease): cartilage-hair hypoplasia (OMIM:250250)

Phenotype: Susceptibility to chickenpox
Increased susceptibility to chicken pox, as manifested by recurrent episodes of chicken pox.
Identifier: HP:0005360
Parent terms: is a Recurrent viral infections
